GDPD3 (Homo sapiens): relations recorded in MSigDB transcription factor motif sets

GDPD3 has its expression controlled by FOXJ1; FOXL1; HSF1; HSF2; MEF2A; MTF1; PAX4; TBP.